# resistance to chemicals: absent (neomycin)

Organism: Saccharomyces cerevisiae S288C
Source: Saccharomyces Genome Database phenotype annotations

Genes whose perturbation gives this phenotype (1):
- NEO1 (aminophospholipid-translocating P4-type ATPase NEO1): conditional, classical genetics PMID:40646185

Parent terms: is a resistance to chemicals: absent
